# UDP-N-acetylglucosamine diphosphorylase activity

Organism: Rattus norvegicus
Source: Gene Ontology annotations
Aspect: molecular function
Evidence codes: IBA biological aspect of ancestor; IDA direct assay; IEA electronic annotation; ISO sequence orthology

Catalysis of the reaction: N-acetyl-alpha-D-glucosamine 1-phosphate + UTP = diphosphate + UDP-N-acetyl-alpha-D-glucosamine.

Genes annotated directly (2):
- Uap1l2 (UDP-N-acetylglucosamine pyrophosphorylase 1 like 2): enables, IEA; IBA
- Uap1 (UDP-N-acetylglucosamine pyrophosphorylase 1): enables, IDA PMID:6303311; IEA; IBA; ISO

Identifier: GO:0003977
Synonyms: UDP-N-acetylglucosamine pyrophosphorylase activity
Parent terms: is a uridylyltransferase activity
